Gene list: MV411
Species: Homo sapiens
Database: Enrichr library ARCHS4 Cell-lines
Set type: genes most highly and specifically expressed in a cell line or tissue across uniformly processed public RNA-seq samples
Resource: http://amp.pharm.mssm.edu/archs4

Genes (2395):
CKLF-CMTM1, PDCL3P1, FXYD6, WAS, GOLGA8Q, RNASE6, FAM180B, HNRNPA1P4, NPBWR2, DEFB1, LAT, TBC1D3P5, KIT, CDKN2A, CYP2B7P, CCDC170, LAIR2, SLC10A2, SYNE3, LST1, RPS19, GPR31, CCT6B, XAGE1B, VASH1,
ZNF469, ARHGEF1, HRNR, SLC37A2, CTSS, CCDC13, HVCN1, DTX2, COXFA4L2, NOTCH1, FAM81A, MFSD1, GPR65, FCER1A, PRG2, SFXN3, PCNPP1, AKR1C5P, IMPA2, TRGV7, DPYD, ENPP7P6, CARD16, MIPEPP3, ANKRD24,
ARID1A, RNF41, RUFY4, VSIG4, ADAMTSL2, TMEM255B, TBC1D28, CTBP2P6, ZNF837, UTY, HTR7P1, HGH1, SLC39A3, NOP53, TSNAX-DISC1, PARP8, KCTD9P1, IDSP1, WNT6, ADAD2, RPS15AP36, TBXAS1, FAM151A, MCMDC2, C1QA,
CCDC146, SPATA25, SLA, DPP10, TSSK6, CLPP, KRTAP5-9, NUDT1, GPR88, CDKN2D, ADGRE1, GPR132, KLRC4-KLRK1, FAM117A, TRPV2, CXXC5, FUZ, PHF7, SNAPC5P1, RASSF1, TMSB4XP8, FBXO6, LAIR1, LACC1, PNOC,
NTRK3, HLA-DRB2, TTYH2, THEM7P, RNASE3, CD101, SOD1P1, PNMA5, RPSAP46, PRKCQ, ZYX, PAK2, NRROS, SETDB2, FCGR1BP, KCNA3, TEC, NKD2, EPHB3, GNG2, ARHGAP15, CLXN, ZNF582, ANKRD20A18P, TRDC,
RGS18, TNFRSF4, RREB1, TMC8, SIGLEC10, HLA-DPB1, UNC93B1, PDIA3P2, GPR55, CEBPD, TK2, DCLRE1CP1, HTR2B, PRAM1, TTC28, LRRC14B, CERKL, ACTB, KLHL34, KNOP1P1, DCANP1, PADI2, PARD6A, PTPRE, FOXN3,
LY75-CD302, COL8A2, CHRM4, RPS21P4, SATB1, CCL5, CDK20, SIRPG, ANOS2P, MARCO, HAAO, TNNI2, POPDC2, KIAA0930, FGF6, EVI2B, UBA52P8, CD1C, DND1, CDIP1, RNF166, NCKAP1L, GPR160, TFEC, PRRT4,
CXCR4, RSPO1, PREX1, RPL12P10, ORAI3, NFATC1, ITGA2B, MEF2D, TPTE2, ACTRT3, ARMC6, GLT1D1, ME3, CYB561D2, RBMS1P1, PGLYRP1, WNT10B, TIFAB, SLC25A47P1, ELOVL3, SIRPB2, TRAPPC1, RGS8, PDCD6IPP1, GPR141,
SEMA4D, FBL, TFAP2E, MS4A4A, CDK2AP2P2, PAK1, FBXO39, RPS24P12, HK3, SELL, RPL27A, HAL, S100B, TPSAB1, IGLV1-51, ARGFX, N4BP2L1, MIP, GCNT1, PHYHIP, EXOSC3P1, SEPTIN6, ABI3, SAXO4, ADCY9,
BIN2, OAZ1, ZNF671, RNF122, GNAI2, PTEN, SOWAHD, RPL7P42, AGAP2, DPY19L2P4, ATP10A, C10orf143, IRAK3, SLAMF9, NCF1, MS4A6A, REEP6, PILRA, SCUBE1, CIMAP1B, DBH, NT5CP1, AP1M1, RARA, CYCSP34,
RPS15P5, SGCA, RASGEF1C, CCL24, TRIM35, OSTF1, NDN, KCNH4, TRAPPC6A, ATP5F1D, SEPHS1P6, HSFY3P, ZNF230, ZNF879, SH3KBP1, ARTN, RPS12P23, FCGR1A, CMKLR1, EIF1AY, RPL9P7, TCF3, LPAR5, RPL31P52, BLOC1S1,
NUDT14, ELANE, PMS2P10, MOB3A, AKR1C7P, ACTG1P1, PIK3R5, TREML1, TCIRG1, ANKRD27, RPS23P8, PPP1R16B, MEP1B, ARRB1, ATP5MC2, SYT3, HLA-K, HGSNAT, DOCK2, MYC, DPP7, DCSTAMP, MEIS3P1, HNRNPCP1, DKK2,
B3GNT7, EIF3FP3, SNAI3, RPL31P49, CXCR1, SCGB3A1, RFX8, FIBCD1, ETV6, NAIP, RUNX1, TXLNB, RAD9B, TMIGD3, ATP8B3, LIMD2, M1AP, TKTL1, DEPDC5, ZNF705EP, NAAA, RPL18AP7, KRT8P26, MAP1S, TRGV9,
OMG, UNC93B3, ADGRB1, CD82, CXCR2, IGSF6, TRGV1, HMGB3P22, PKDREJ, IQCN, TGFBR3L, GDPD4, KRTAP5-3, HLA-E, SIGLEC14, XKR6, CIITA, KRT18P52, RLN3, UNCX, GP9, BANK1, EEF1E1P1, BAZ2B, TERT,
RPL23AP53, ACTR2, STON1-GTF2A1L, NAT1, SELPLG, ADD2, TRGV5, MAGEA4, GNMT, CD48, SFTPD, RUNX3, ZNF324B, IGFBP2, ZMYND12, VAV1, CNTN4, DGKZ, TRPM2, LRRC37A, RAB3D, SIGLEC9, RIBC2, CTSO, LILRB1,
LTB, CBY3, IRAG2, TMSB4Y, NTNG2, LY6G5C, ZNF575, KBTBD8, TEX28, CD4, SNTB1, ZNF516, CHSY1, KCNG2, LGALS9, IRF8, TSPO, EMID1, ZC3H3, ENHO, TMEM233, RTP2, CUX2, IKZF1, ST8SIA5,
OR7E11P, HDAC4, LY86, HIGD1B, KRT18P41, CCDC154, LYL1, DTX4, IGKV1OR2-108, HDAC10, HORMAD1, LILRA2, NPIPA8, KIR3DX1, FAM86MP, DNM1P34, FCF1P2, VAT1L, USP41P, PLPPR3, DENND1C, MR1, OR52N2, TMEM102, DEPTOR,
KIF17, UCP2, TNFSF14, FAM86HP, CHST13, CYCSP51, MBNL1, FCAMR, HERC2P10, ATRN, POLD4, MYOM1, PAG1, ADGRE5, CYSLTR1, LRG1, SLC66A2, KIF21B, INKA1, ENG, TEKT5, GALR3, GPBAR1, H3-7, SLC17A9,
KMT5AP1, OCEL1, KIRREL2, TYMP, NOD1, KEAP1, TTC7A, CFAP47, CCDC182, NDUFA3, RAB27A, BST2, CDK2AP2P1, THAP5P1, AP5B1, SPACA5, FCGR1CP, FAM218A, AP2A1, TMEM204, UBA7, SH2B3, DOCK11, COX5BP6, NREP,
KCNK6, UNC5C, GPR146, DUX4L9, PTPN7, AK2, TNFSF13B, INTS4P1, PLCB2, HAPLN4, HLA-U, TMEM215, ERMN, RNF144A, ETHE1, TREX1, CLCN4, SLITRK4, RBMY2FP, HLA-DRB1, HMGN2P40, CORO7-PAM16, RPL39P34, TSKS, EMP3,
ASLP1, DLX1, RDH8, CAMP, ANKRD22, LIPJ, ST8SIA6, SLC1A4, CD300LF, MAP4K1, PRR32, KCNAB2, NGFR, NKX3-2, DLGAP3, NUDT16L2P, TBX6, GBP4, SIDT1, GNA15, PTGER4, CCL25, TFEB, PDE6G, GAMT,
FAM53A, KCNN2, ZNF414, CCDC42, OR5B21, SUSD3, ATP2B3, LILRP1, LRPAP1, MS4A4E, CGAS, CA5AP1, SPDYE15, TGM5, PTMA, FCRLB, CSMD3, DISP3, MTX1LP, RPL23AP74, APBB1IP, KCNS1, SERPINB12, PALD1, SPTLC2,
SLC45A4, OSCAR, PLPP7, PIK3CD, LTC4S, ARSA, USE1, IL10RA, CHRNA10, TMEM121B, PSMA8, PDE3B, ZMYND10, PITX1, OR5K2, GOLGA8S, ZNF311, RUVBL2, MYOM2, HCK, DPEP2, FAM78A, ACAP1, DUSP7, RPL38P4,
BAHCC1, MCM5, PLIN3, TMEM170B, CDRT15, ROM1, SEL1L2, ATP5MC1P1, P2RY8, KMO, SPNS2, LGALS2, PTP4A3, RPL9P5, MTND5P28, NME8, PIGHP1, DGKZP1, RPS6KA4, POU2F2, HLA-DRB3, PTGER4P3, SMTNL2, PTPN22, SLC7A5P1,
SLC12A3, LRRIQ4, DPY19L1P2, OR52K3P, RNF24, LY9, CATSPERQ, NAP1L1P2, NRGN, RADIL, PDE7A, UBQLN4P1, TOP1MT, FAH, SLC43A3, FOXD4L6, EAF2, CCL3, ZNF285, HLA-DRA, MMP23A, GAS7, PIWIL4, TULP1, ICOSLG,
CNTRL, TRGV2, S100Z, RPL13AP7, CDRT15L2, TOMM20P2, UBL5, CARD6, GPR150, NLRP3, AHRR, NFAM1, ACMSD, HIC1, IL16, LPAL2, ZNF524, MYH6, IPCEF1, LSP1, PLB1, CD1D, CENPM, TEX15, ANKRD63,
FTL, CPSF1P1, NCF1C, UBA52P6, ACY3, MRPS31P2, PIGFP1, DENND2D, ALDH16A1, HLA-DPA1, DBIL5P, ABR, PLEKHO2, ANKFN1, RASSF2, SIGLEC1, XRCC6P2, VAMP8, UNC5A, VN1R42P, NLRP4, PPIEL, PNPLA6, RNLS, SPDYE18,
TXLNGY, RPS5, CLEC12B, CLCNKA, FAM20C, LGALS9B, ZAR1L, RPL21P120, SLAMF1, COL9A2, GAB2, SNURF, MT1G, EDDM3A, SNX29P1, GOLGA8N, RNF126P1, NUDT8, MEIG1, ARHGAP27, ATP6V1G2, SLA2, PTGER4P2, TLR2, FBP1,
KCNK13, ARHGAP9, VN1R81P, ADGRG5, OR7E7P, CYTIP, BORCS7-ASMT, DKKL1, RXRA, RPS27P16, RET, CST3, TMED8, AGPAT2, RRN3P2, HOOK3, APOBEC3H, CBX6, RPL28, NRG4, ZNF29P, FERMT3, PELI2, HHLA2, CD302,
SLC22A16, PRMT7, CCL23, SRP68P3, DUX4L50, KRT8P46, TRPC2, MYADML2, GHRH, SMIM35, MEIS3P2, ISL2, ERP29, SIT1, IFNAR2, MAU2, ARID3A, ANKRD55, IGFLR1, OCM, CTSG, NCF1B, ARHGAP30, ANGPTL6, NAPRT,
RPSAP41, OR7E115P, CORO7, HMGN2P19, CELA1, SLC12A9, SLIT1, HMGA1P8, EIF4EBP1, FAM86FP, HCLS1, CORO1A, PLEKHA3P1, VTI1BP2, TREML3P, CXCR5, ADGRE2, PTGIR, IL2RB, RFPL1, TRAC, CD93, IQSEC3, ALG1L10P, PEG3,
SPDYE4, DEFB109D, ADAP1, LPO, PTK2B, DOCK10, ZNF385A, EXOC3L1, TNFSF9, TMBIM4, MRC2, NUDT19P3, NRM, CPEB2, ADAT3, GAPDHP62, SH3BP1, PTAFR, CSPG4, ITGA4, TOR2A, TREM2, PRR13, KASH5, ACSBG2,
CSTA, RIMBP3, ZNF132, NMUR1, STARD8, GHRL, CACNA1E, ELOCP28, MRGPRX3, OR13C3, PIK3R6, HNRNPA1P55, WFDC12, MCEMP1, RELL2, SMPD3, EMB, GOLGA8DP, OOSP1, RAD23BP1, INHBA, RELT, GPR162, PARVB, LZTS1,
RNASEH2B, TNF, GPR183, SLC9C2, IFITM2, PRR30, ESYT2, NOX1, TBC1D29P, FRAT1, BARX1, GAPT, SHISA7, HNRNPUL1, BCL2, GGT1, THBS4, ATG13, SRP9P1, LRRC25, DDOST, MYBPH, TRIM74, ALDH3B1, QTGAL,
STAC3, CYP2F1, RPS11, ST6GALNAC4P1, ARHGAP4, COPE, MEFV, STXBP2, FOXD4, IL3RA, NPIPA2, TEX22, SCN4B, GHDC, WDFY4, CCR6, MAGOH2P, CNPY3, VIT, H3P16, PTPN6, DENND1B, GLULP5, ADAMDEC1, ELF1,
RILPL2, FDXACB1, STK32C, LTA, TLR9, NT5M, LRIT3, MYO7B, LDLRAD4, DPYSL2, CILP2, MYADM, NUCB2, DNM1P31, RNASET2, CYBA, FOXP2, RPS26P6, CLEC17A, DOK2, COX20P2, ZSCAN23, DPEP3, TSGA10IP, SH2D4B,
CD79B, CHST4, SUMO2P19, SUCNR1, CNBD1, PRL, CELF2, PLEKHF1, NMI, TPRG1, TPSD1, RPL39P36, SIRT2, C1QB, AFF3, KRTAP5-6, TRGV6, PXK, CHRNA6, CPT1A, MYLK2, LKAAEAR1, CNKSR2, NUDT7, ZNF438,
ITM2C, PARP10, CSF2RA, CD37, SEPTIN14P8, CTSW, TSSK5P, TUSC1, KDM5D, MNDA, ZMAT1, LGALS9C, SDK2, HENMT1, CD52, NDUFB4P8, CAPN3, ASB12, FTOP1, TBC1D10C, CLEC3B, KCNQ1, XKR7, BFSP2, BEND5,
RGS19, CCDC106, HLA-DRB6, GPR15, LYPLA1P3, UNC93B6, APOBR, JAML, MRGPRE, EIF4HP2, SYNGR4, CDC50A, SCML2P2, ARF3, ANKRD18DP, PHLPP1, PWWP2B, ADAMTS14, PEX6, TBL1Y, TRPC5OS, IMPDH1P6, MICAL1, SYCE2, ADGRF3,
PLA2G12AP1, RCBTB2, ALG1L6P, QRFP, CMPK2, FAM91A3P, MACROH2A1, RNASE2, BMF, TRIM46, ZFP36L2, LRTM3, RPL12P27, GUCY2F, SIRPA, PRSS57, LYNX1, KLHL6, CCDC22, TSNARE1, IL1RAP, ACOT4, PLA2G2D, EIF3EP1, TESC,
RPS2P46, DISC1, TRGV3, TNFRSF14, LILRA3, URAD, ZGLP1, CHADL, HMX3, CRACR2A, TDRD7, GNG7, NAPSA, FAM185BP, DHRS9, CD70, DUSP2, GRIP1, SWSAP1, SLC25A1P5, ZBTB47, LPXN, GABRA4, HMGA1P3, GVINP1,
POLD1, DPY19L2P5, SLC5A5, SMG9, F2RL3, MVB12B, ERLEC1P1, DBNL, GRK1, KIR3DL2, TREM1, HCST, B3GALT4, AKNA, NECTIN1, MPO, FITM1, FAM110A, MIF4GD, TRIM26BP, ZNF618, ZNF334, OSBPL5, IRF4, AMD1P3,
IFITM1, OR52N4, ERP27, BORCS8-MEF2B, RPL12P16, LCP1, TSPAN16, SLC46A2, LRRC10B, MPZ, LRRC37A15P, SLC10A6, FAM106C, BICDL1, RPL4P3, AKR7A2, MT1E, OLIG1, FBXW10B, COL23A1, LCT, GPIHBP1, ATE1OSP, FES, MEIS1,
MYO15B, VENTX, ASPDH, HNRNPA1P71, SIRPD, GOLGA8K, UGT3A2, ARHGAP44, ZNF185, GBGT1, RIN1, CETP, ZNRF2P1, GPR84, FAM107B, ZNF763, NLRP6, PITPNC1, PBX3, EEF1DP2, MS4A6E, LAPTM5, SNX19P3, DOK3, FCHO1,
DDX49, NMNAT3, STX8P1, RTP4, DIPK1C, RASA4CP, CXCR3, CD86, NUTF2P2, RAB37, CFD, KCNK17, TGM7, STAT6, ZBTB33, PLD6, HIVEP3, RPL14P3, DOT1L, RPL21P75, ZNF177, NLRC5, CBX3P2, TRGV5P, SYNGR1,
ELMO1, LAT2, PARVG, COL24A1, ETV2, ITGB7, RAB3A, RFX2, MPEG1, ZNF723, TMEM238, RASGRF1, RPS28P7, CEACAM4, ADPRH, ELL, ZMIZ1, MED25, ITGAM, FAM228A, LSM7, LGALS12, GPCPD1, SYK, DDX3Y,
AGO4, UNC79, FRG2KP, SMDT1, BATF, EBF3, MEF2B, RGS9BP, CNR2, ARHGAP26, FABP5P7, PLA2G2C, NFATC2, SHKBP1, RXFP2, SNX18P7, ASGR2, SARDH, GPX1, ATP8B4, RPL7AP30, FPR2, ARL5C, POU4F3, CCR5,
HOXA9, PMS2P5, DBIP2, PAPPA2, MCM4, CAPN11, OR56B4, BCL11A, BMP8B, CD72, PARL, HPD, KLHL26, PCOTH, DGKG, INO80B-WBP1, NRN1L, ZFP2, SIGLEC16, FAM201B, GGT5, LENG9, CEBPE, RPL15P3, PRSS3P4,
ADRB2, BCKDHA, EIF4BP8, KCNQ3, DENND6B, MYPOP, FCER2, MBD3, HMX2, WDR88, RPS29, MEI1, CRIP1, VSTM2L, MS4A7, HAVCR2, NR1H2, PYCARD, TBPL2, PLAC8, TAGAP, PDE6H, GATM, CD68, CYSLTR2,
ARSF, ECH1, GRIN2D, PNMA6A, TMEM154, PGLS, SLC5A10, FMNL1, CXCR2P1, IL21R, CLDN23, PSD4, SOCS1, CCDC87, MFSD6L, CCNA1, GRB2, SHOX2, PRKY, LYST, LYARP1, GPRC5D, SIGLEC12, MT1F, FCGR2B,
FRY, ZEB2, TRPV5, PCDHGA11, ENPP7P2, BLK, KL, UPK3BP1, ADCY7, INTS4P2, ZNF404, F8A3, ZNF317P1, PTGER1, NCF4, TRGV8, SUN2, IFFO1, PRDM8, SIRPB1, OR10AD1, SHMT1P1, SMAP2, CCNB3, MPPED1,
ATP2A3, RRH, PRSS51, LRRC43, ITPR1, FBXL9P, CCER2, CYTH4, EIF3L, CFAP119, IPPKP1, PRDM12, COMT, ADGRL3, SYN2, HMGA1P2, CAMKV, TECR, LRMDA, KCNA6, RPL23AP1, TAOK3, PIK3AP1, IRX3, HNRNPCP7,
HHIPL1, TRIM9, PREB, PFN1P11, SLC39A4, ALOX5AP, CD53, PRTN3, HLA-DMB, ABCC13, HLA-DMA, SYMPK, VN1R80P, IRF5, IKBKE, CDC42EP3, CYRIB, ITGB2, DGAT2L7P, LRRC8C, FGD2, ZNF840P, PLGLB2, SAMD13, WASH4P,
SLC12A1, FLRT1, SMIM19, TMEM229B, LRFN3, OR7E4P, TGM4, SPCS2P4, RPS16, FGD3, BAX, MTND3P10, PABPC4, NOD2, NLRC3, APOC4-APOC2, CAPG, WNT1, CLDND2, ZFP92, NCAN, SPATA3, HNRNPA3P12, CCDC88B, MED28P3,
ZBTB45, MYO1G, ARPC2, TMEM255A, PRM3, AOAH, WEE2, CST7, LIPI, PRR5L, NIPSNAP3B, NFE2, SASH1, TMEM176A, MYO7A, SETP9, CCR3, SIGLEC17P, SHANK1, KLHDC1, NKAPP1, ALG1L3P, MATK, PPP1R3A, POU5F1P6,
AP1S2, RPL17P1, VRK3, NUDT18, HPDL, CCDC159, SLC25A19, TRBV8-2, ZNF547, ACRBP, STING1, RPL22P19, CASP1, PTDSS1, GAB3, GOLGA2P3Y, MYO1F, TMT1B, CYRIA, SLC25A6, EEF2, DTX2P1, SIGIRR, SFMBT2, TMX2-CTNND1,
MRPS18AP1, FOXJ3, ALG1L13P, IGHEP2, GANC, SAMSN1, RPL13A, FOLR2, PRADC1P1, LUZP6, RTP1, GIMAP5, PAOX, HNMT, CFAP46, CALHM2, OXCT2, ARHGEF2, ULK4P1, S100A4, LBP, PTGER2, LYN, CES1, PABPC1P10,
DLEU7, FNDC3CP, MSRA, PCYOX1L, EIF4EBP3, ZFHX2, RAB7B, MMP14, MYB, CA15P1, S100A8, SLC2A5, MRAS, EDA2R, AGRP, MYOZ1, FAM47DP, GPSM3, DENND10, PRELID2P1, MEGF10, OR10AC1, DAP3P1, NSMAF, PPP6R1,
PRR22, CYP2A6, ARHGAP1, NDNF, BIK, ICAM4, PLAAT4, RPS2, CPSF4L, SLC43A1, OR2B11, ITGA7, H3P6, FNDC8, SPDYE17, IRF1, KDM2B, WDFY2, MRPL54, GPR35, SPAG8, CFL1P5, GPX1P1, CITED2, KBTBD11,
GOLGA8J, CSF1R, FMO9P, GALNT8, SPIN4, NUTM2E, TPK1, RASA3, PSMB10, CEACAM21, ZFR, RNF130, TRIM60P14, ANKLE1, HMGB3P32, TRGC2, ASTL, ARHGEF6, GRAP, CD84, EXOC3, IDH2, RARRES2P2, ENPP2, FCMR,
IL2RA, PIGY, SPIB, CD180, TRGC1, NRXN2, IGHM, PCDHA1, NUPR2, RNF175, NIPSNAP3A, ACP3, CSF2RB, DNAJA4, LIPM, ZBTB8OSP2, CBLN1, C9orf72, PRRG4, RFTN1, TMEM71, CD79A, PYCR3, CLN6, IGKC,
GEMIN8P4, TLR1, FTH1P19, PLEK, ARPC4, SH2D3C, CLEC1B, EIF3H, PTPRN2, CTBP2P4, LRRC34, SRGN, KRT18P34, ITGAD, GNAQ, MLN, CYP2E1, ERLN, RAVER1, IL17RA, NTSR1, SLCO3A1, MTCO1P54, GPAA1, ADGRA2,
BGLAP, GOLGA8H, GOLGA8R, CYCSP38, P2RX1, NAV3, BEX1, MBP, SIGLEC29P, BNIP3P5, MYL11, CSK, CPNE9, DNAJA1P6, ABCD1, CD1A, RASA4B, NUP62, CPQ, FOXD4L1, GALK1, SERPINI2, MEIOB, DENND3, RCSD1,
CD244, CCR2, GRK6P1, UBE2CP2, FRAT2, S100A9, ATP13A1, CD19, PTCRA, NKAPL, TSHZ3, PKD1L3, AGGF1P2, MTMR14, CARD9, TMEM176B, SEMA6B, DRC7, SH3BGRL, KIR2DL4, ARHGAP25, DAP3P2, CRTC1, WT1, AVPR2,
ZNF285BP, PTBP3, LOC102723475, ZFP36, SLC9A3, ARL2BPP4, ABRACL, ALKBH7, RAB4B-EGLN2, MT1M, RASAL3, WIPF1, SNRPGP14, FUT7, KLF16, ABCD2, CNN2, SNX17, CLEC5A, MLC1, RIMBP3B, PLPPR2, SLC28A3, RASA4, P2RY2,
KCNA5, TRAV36DV7, CEBPA, RASGRP2, FAUP1, GPR25, GCSAM, ST14, DUSP5P1, BRI3BPP1, RPL18, MAN2B1, GOLGA6L7, RASSF5, CMTM1, RPL7AP10, DERL3, OR6R2P, HCG4P3, RFLNB, SLAMF8, TYR, TSPOAP1, NLRC4, OCSTAMP,
CD38, RIPK3, ARHGAP17, PRDM13, LRRC24, MARCKSL1P1, ZFY, ROPN1L, RINL, ZNF366, WDR49, PRR13P5, AGGF1P1, BRI3BP, MT1JP, SMURF2P1, RPL7P50, ZNF574, ZNF804A, KCNC3, UBA52, PARP11, ACVRL1, SPMIP6, MILR1,
ACSM1, GIMAP2, SCIMP, TPGS1, ANKRD35, PDCD6IPP2, OR2R1P, DND1P1, IL12B, PCDHGB2, ADORA3, ARID5A, DNMT1, TMEM150B, MCMBP, LRRC31, TRBV7-2, LRTM2, CFAP184, RPS4XP16, SYCE3, PYGL, SCGB1A1, DIRAS1, MMP2,
GAS6, THBS2, SLC67A1-AS, NAGA, PLD4, GFRA2, PIP5K1C, SIGLEC7, LMO2, INPP5D, RPL12P23, GIMAP6, RPLP1P6, ASB2, IRGM, MGRN1, SIGLEC5, PDZD7, OLFML2B, TIPE2, CD36, GOLM2P1, TMEM221, TNFSF13, SIRPB3P,
NTN5, CICP22, TPSB2, ERICH4, CKM, SF3A2, CIDEB, CYBB, TRERF1, HACD4, PRR23D2, GPR18, GGACT, APOC2, UTF1, NAPSB, AKR7A3, BDH1, TRIM60P18, RHBDL3, DNAJC5B, RPS9P1, NEURL2, PDE1B, ABCB10,
AMY1A, CICP4, SIGLEC18P, TRAPPC5, FOXO3B, SMYD3, STAT5A, CDH12P2, CNN2P9, ZNF658B, CBFA2T3, PRSS36, SFTPC, SGK3, ULK4P3, SEMA4A, BANF1P2, TRGV4, CLECL1, VILL, SEC16B, MTCO3P43, SIGLEC22P, HLX, DUX4L37,
CCDC116, CDRT15P1, LILRB2, GRIK3, TUBA8, ARSB, SLC25A36P1, SNX18P9, GJD3, FGL2, MEF2C, ELL2P1, GGTA1P, ATP23, DNM1P46, KRT78, TSPAN32, KLK1, KCNE3, ZNF628, CMAHP, RASA4DP, RUNX2, DMAC2, IL9RP3,
CTDP1, SH3BGRL3, UGT2B17, LIPE, GRAMD4, TLR4, MRTFA, PTGES3P4, PLA2G4A, CCDC188, KCNE2, GIMAP1, OPN4, PTGS1, CD74, SLC2A9, EPX, TXK, PHACTR3, NXF3, HLA-DPA3, OTOF, CISH, GMIP, TP53I13,
MTMR8, FOXP3, TMIE, RPL21P110, MAPKAPK3, ANP32AP1, RPL3, CDH22, BTF3P7, CIMAP1C, RPL21P119, SLC15A2, OSM, CD163L1, ACTL10, TMEM160, GNLY, MTMR11, MADCAM1, TRAF3IP3, RTN4R, ALG1L5P, SNX20, ATP5PDP1, GRK2,
CLEC2D, FMO4, RPL9P33, DOC2GP, PHACTR2P1, DCAF12, CTU1, ITIH4, PSTPIP2, SIRT6, H2BP2, HPS1, DCAF7, FAM53B, LY75, USP51, RAB4B, RFXANK, NKG7, COPZ2, MDGA2, MIS18BP1, PCDHGB3, GFI1, DAPP1,
HLA-DRB4, NR1I2, YWHABP1, PABPC1, VLDLR, FUT4, SLC66A1, MT1L, ANKRD44, RHOXF1, RPS28, ST8SIA4, APOBEC3G, CARD8, NDUFA3P1, CYP2T1P, HLA-B, TRGV10, CHCHD2P8, CCR1, SERPINF1, TBX20, THEMIS2, PSMB8, LRRC77P,
LTK, PLAU, KLRC4, ARSD, ACSM4, FAM50B, KRTAP4-16, KCNK10, RAB33A, CNGA4, ARPC1B, CHST11, XYLT1, HOXA10, KLF13, GNGT2, CLEC4M, AP2S1, SPHK2, PLXDC2, GRAPL, ANKDD1B, TRGVB, CX3CR1, ARL11,
EIF3K, TCAF2P1, RPS6KA1, SPN, ZNF93, EFCAB9, FLT3LG, ZNF815P, RHOG, ASCL2, GRN, KCNJ1, CHI3L1, H2AB1, PEBP4, UFSP1, RGS1, IGLL1, ARHGAP45, CCDC97, LILRA4, BTNL10P, CLEC11A, FCER1G, ENPP6,
RGS17P1, SERPINB10, HEYL, PRDM1, DNMT3L, STAP1, NHLRC4, IGLV3-1, IL4I1, GUSBP4, CITED4, LDLRAD2, RAC2, HSH2D, SLC2A3P1, FNBP1, LRCH4, MAP10, UTS2, EVI2A, TRIM21, DUXAP2, VSIG2, BPI, RTL3,
MTATP6P26, PEX11G, WASHC2FP, RPS2P32, HYAL3, TEX14BP, OAS2, SLC9A3P3, RPS15, PDLIM1P4, ERLIN2, MTND4LP14, ZNF729, HES6, EXOSC5, LYZ, RCC2P6, TP53, FBXO41, SNRPN, MS4A3, TBC1D26, HTRA3, THSD7A, MFSD2A,
SYT2, CIB3, PTPRC, UQCRHP1, GIMAP8, MED30, ERCC1, TRIM34, POLR2E, SLC15A3, LRRC75A, IL31RA, UPB1, MEIOSIN, C1QL3, FLT3, UGCG, NIPAL2, STX11, RAB44, CRYBB1, LDC1P, GOLGA8UP, HLA-DQB1, FLI1,
BCL2L10, PKIB, FKBP6, EPB41L3, IRF2BP2, RPSAP14, CLSTN2, ELOCP19, MOV10L1, VSIR, NUP210, IL6R, GOLGA8EP, NEUROG3, CCDC60, SAMHD1, COX4I1P2, RPL7AP64, LILRB4, ATP1A3, LINGO3, SERBP1P6, IFIT1P1, SQOR, RTL5,
APBA1, LAMTOR2, EEPD1, SEZ6L, CD33, RPLP0, TG, TRPM4, TMEM163, PTPRO, UHRF1, PDLIM1, MKNK1, LEP, CEACAM3, ZC3H4, PRAC2, CCRL2, FAM47C, ALG1L2, TAS2R60, SIPA1, VN2R17P, UTS2R, OXER1,
AMIGO3, RPS2P52, TRBV9, PAK5, HSPE1P18, STMN1P1, PSTPIP1, MMP25, SPDYE12, SHISA8, PCP2, LCP2, PATZ1, APAF1, PPAN-P2RY11, SLC22A15, DCTN4, SV2B, ADCY4, DHX15, PARP4P1, SPATC1, DYNLL1P4, NIFKP3, DOCK8,
BTBD6P1, PCSK4, PCDHGC3, SMIM3, CSPG4P13, PRKCD, RPL32P29, ASMTL, SLC75A1, FAM27B, C1QTNF4, ASPHD2, AZU1, OTULINL, TAS2R40, AIFM3, CLEC10A, MORC1, SLC27A1, RPL18AP3, FBXL22, DEF6, FBXO43, PTPN18, ARHGDIB,
GNA14, FAM209A, MS4A14, IGHVIII-38-1, VDR, TRBV7-3, LRRC37A12P, HTR7, USP4, COLGALT1, TPP1, UPK3A, NCR3, KRT17P6, HUS1B, C5, AK3P2, SRSF9P1, PTCHD3P1, BST1, LDHAP2, GCDH, UNC93B2, ULK4P2, GABRD,
JUND, ADAMTS10, TTLL1, FZD2, MYLK4, CD300LB, CCM2, ZNF784, APOLD1, NHSL2, KRT17P3, TGFB1, CLEC12A, FYB1, SPI1, CRLF2, SLC44A1, SLC24A3, FCHSD2, GPR142, TSHR, CTXN2, NCF2, BTK, TLDC2,
TYROBP, SPNS3, COLQ, ISCA1P4, SERPINB8, OPRL1, POM121B, CATSPER1, BNIP3P41, FAM90A1, CATSPER3, TAPBPL, VN1R83P, ARHGEF3, PPP1R27, CACNA2D3, OR8R1P, GOLGA8O, ARRDC5, ZFP3, PROK2, RAB39A, LILRA1, RPL29P23, ALOX12,
MAST3, VN1R107P, RBKS, JOSD2, CPNE5, TRIM22, F13A1, PNLDC1, CACNA2D4, RGS14, IFNA20P, SAP25, EPHB6, RSAD2, ADA, SMKR1, SNRNP25, PECAM1, TNN, HSPB1P2, STON1, CCDC61, ADAM1B, CDC20P1, CD300A,
SIGLEC6, GOLGA8M, NPM2, SASH3, RASGRP4, GPR20, ABHD14A, CHCHD2P6, RAD23BP3, EGR4, LILRB3, WHAMMP2, AGT, EPN1, H1-7, GPR85, PLVAP, RPS4Y1, COX8C, RPSAP22, RPL21P28, B9D2, TLR8, SLC46A3, MTND4P9,
ATP6V1B2, TLR10, ZSCAN5C, RBAK-RBAKDN, RAC1P2, SAMD10, OR4F21, KCNE5, GAREM2, PRKXP1, MFNG, NDUFA13, PIK3CG, KRTAP5-10, GSAP, ATP13A4, C1QC, HDAC9, IL1RN, TAF9P3, KNOP1P4, ABHD15, PSMB9, APOL4, GOLGA8T,
TRIM75, RPL18A, TMSB4XP1, SSBP4, APEX1, FNDC10, RASSF4, GSDMD, CD209, PAN3, PLXNC1, IL1B, SCNM1, GLYATL1P1, NEK4P2, OR4C4P, RNF125, LRRC18, ZSCAN5B, B3GNT8, RFPL3S, BLACE, GLYAT, DDX10P1, RPL13AP25,
IL12RB1, ADGRE4P, STK10, NINJ2, INTS9, TOP1P1, RHOBTB2, IGLC2, MSN, LAMP5, HIGD1AP18, ST3GAL3, IGF1, AIF1, CFP, DYNLT5, RXFP1, CCND3, KCNF1, ABTB1, RPS26P13, PRICKLE1, IFI27L2, ITGAX, HLA-DPB2,
HSD17B1P1, CAT, SH2B2, HSD11B1, FAM32A, ZNF296, KCNN4, RANP1, TREML2, TNFRSF10C, NRL, CD300C, PABPN1L, PKMP3, MYBPC3, DHFRP1, GPS2P2, VMO1, E2F3P1, GABRR1, STPG2, C3AR1, FTCDNL1, ZNF541, RIN3,
CLTCL1, CSF3R, ZC3H12D, ITGAL, EMILIN2, ZNF890P, TNFRSF1B, CA7, BTBD2, BCRP3, LRRC74A, CDT1, NEFH, IL10RB, SUMO1P1, VN1R84P, UCP3, SLC38A10, THBD, RPL7, SSH2, CLEC4G, TSHZ1, HMGN2P23, OPN3,
P2RY6, BNIP3P26, RPL39P18, TMEM86B, FGR, SKAP2, TRIM61, UVRAG, TREX2, SH3BP2, IMPDH1P10, CPM, GMFG, GOLGA8IP, CGREF1, NIFKP6, XAGE1A, PRKCB, UNC13D, MTND4P26
